Organism: Homo sapiens
Source: DoRothEA, low-confidence levels D and E
Confidence scale: A (highest, curated) to E (lowest, predicted from motifs or co-expression)

Confidence E, positive mode of regulation (418):
GPX8, USP47, MACROD2, DNAJB14, ACAD11, CNTN5, SRBD1, TMPRSS3, PKHD1, LRRTM3, TES, OR2W1, COL14A1, SERINC1, RLN2, LUC7L2, FAM169A, EEF2, SLC15A5, VPS13D, DRC5, GRAP2, MID1, TNRC6C, HDAC5,
ALG6, SEL1L3, COX7B2, DNAJC1, KRTAP1-3, DDI2, L3MBTL3, WFDC2, GPR137, ALKAL2, MARCHF9, KDM1B, CHD2, NEDD8, LAMA1, OR4K1, NCF1, KRTAP15-1, ANK3, NPVF, PDZRN4, SPEF2, ARMC3, MCM3AP, H4C16,
PCCB, SLC35A1, HERC5, SLC26A5, SPRY1, TMEM26, PCDH11X, NBEA, PCDH18, ZNF608, GTF2B, MRGPRD, ABCA9, FAM217A, PRR4, TUB, ABT1, APAF1, SMIM20, IRX4, DIAPH3, MLLT10, TRAM2, MON2, DAB1,
NATD1, ABI1, CD226, TGM5, RDH13, DUS4L, PKM, LRIG3, KIF20B, TTC36, CMTM4, MDGA2, TEX10, IL38, PLXNC1, ALG8, TBCK, PRR5, PSMG4, GFRAL, ODAPH, SLC35C1, DLAT, HSD17B11, TAS2R9,
KIAA0753, SMARCA4, MYO1H, SYT10, MGST1, MS4A1, HACE1, DHRS7, PBLD, CNR1, REDIC1, APBB1IP, STARD13, ING1, NXT2, SLC5A12, EPS8, ZNF655, RAP1B, CDS1, ANKS4B, BCAR3, ACP2, HNF1B, ZAR1L,
HAPLN1, TUBA1C, MYOF, GAS2L3, UBA6, JHY, MTTP, MTMR4, CAPZA2, MPV17L, EXOC5, MLXIP, CFAP298, CLSTN3, DLG2, EIF3H, SERPINA5, SPATA13, KIF2A, UROS, CDK8, PLEKHA5, CALCOCO1, USP53, SEC23B,
CIAPIN1, SUPT16H, SV2C, DNAH3, ABCA13, CSRP3, HIKESHI, LANCL3, CEP192, OR5H1, NFAT5, PRL, FSCN1, GPR150, HRH1, KRTAP6-3, STK40, HOOK1, PRTG, PPEF1, IFNA7, C6orf141, RXFP3, CAV2, LAMA3,
CGA, ADAM10, ALMS1, LPCAT2, PTGS1, FKBP1B, SBF2, SERPINB4, TIRAP, ATOSA, TXNL4B, PPP1R9A, KRABD1, ZRANB1, SSR1, HSPB3, OPA3, AK3, DICER1, ARRDC3, SLC35B4, YAP1, AZI2, BTN3A2, DST,
TIPE3, MC2R, SYTL5, RC3H2, MRPS28, SHKBP1, KPNA2, TAC1, PPP1R1B, CSGALNACT1, KIAA0319, PPP1R3A, AIFM1, SMG1, ACOT9, SERPINB9, POLA2, DGCR8, RNF125, NPEPPS, LRRN3, ZFR2, CHMP7, SULT1A1, H4C2,
ARHGAP25, MAP1LC3A, OR8S1, THTPA, LCA5L, PAM, HYCC1, FBRS, GCOM1, RTN1, URGCP, GUCY2D, OC90, ELMOD1, KRAS, ZFP1, HNRNPR, ACKR4, BTBD3, EMC1, PIK3C2G, VIM, TMOD3, LILRB1, OR56A1,
PELP1, PCLO, TMX4, OR10A6, KLHL29, TMEM232, TMEM202, FGR, LCP1, SLC12A6, CAPN7, TRAPPC6B, ITGAM, ZC3H12C, RTN4IP1, NEDD1, FAM135A, TRAPPC13, PDE4B, ELP4, SHLD1, HAGH, PNN, CCDC27, SERPINA6,
GALNT14, NLGN2, UGP2, GDF9, TTC39B, ZNF622, TGOLN2, CELF1, NEXN, MRGPRX1, ANKRD36, PPFIBP2, GNPNAT1, TRIM51, ZNF365, MAST4, ST7, PKIB, OR5L1, RALGAPB, SEC23A, ALKBH5, C11orf65, CDK2AP1, UBA3,
SNX3, OR5B17, DEFB103B, ATP6V0D1, HLCS, C1QTNF9, SNRNP40, CACNB2, ZNF331, NLRP13, VPS33B, MOAP1, CACNA1D, PTCD3, TACC2, CFAP44, PCP2, RPS6KA6, EFCAB6, UBE2D3, BRWD3, ETFBKMT, LUZP2, DMD, SEMA3D,
MTHFD2L, TUT7, MAEA, MYLK, LRRC74A, PHTF1, IRAG1, ARMCX6, CPQ, TMED5, CECR2, EIF3E, ZFAND5, GCNT2, ESCO2, RSF1, B3GNT4, STAM, KPNA1, TAS2R14, PLXDC2, MEMO1, NUMB, ZNF57, RASGRF1,
ANAPC1, GLYATL2, ANKRD17, PRMT8, COL18A1, PTPRG, DENND1A, C1GALT1, DLC1, TMEM263, TXLNB, ZNF280D, KCNJ8, OSCAR, WT1, AARD, APTX, VWA3B, OR8U1, FRMD3, TPX2, RLN1, LARP7, SMPD2, SCD5,
MYF6, AK5, PIGB, CFAP300, SLC6A4, GADL1, SLCO1B3, ALG13, C4orf17, HOXC12, TP53AIP1, SPTLC2, EIF3F, MAP3K7, CD4, PDE4D, PTPRR, OR5H15, EBPL, CRYM, CXADR, BST2, ATM, NRXN1, CRIPTO,
APEX2, LRIF1, RNF149, DNAAF11, ALX3, KIF18B, STX7, SCAP, FAM216B, IFNAR1, MTOR, COG3, KLHL9, CSTF2T, RBL2, GRAMD2B, CRLS1, MAGEB1

Transcription factor: LBX1 (ladybird homeobox 1)
